SUPT7L (SPT7 like, STAGA complex subunit gamma)
Homo sapiens, RegNetwork

Targets (1):
- PTN (pleiotrophin)
